Organism: Bos taurus
Source: Gene Ontology annotations
Aspect: molecular function
Evidence codes: IBA biological aspect of ancestor; IEA electronic annotation; ISS sequence or structural similarity

Genes annotated directly (3):
- DHX9: enables, IEA; ISS
- HELQ: enables, IEA
- MCM6 (minichromosome maintenance complex component 6): contributes to, IBA

GO term: single-stranded 3'-5' DNA helicase activity
Catalysis of the reaction: ATP + H2O = ADP + phosphate, in the presence of single-stranded DNA; drives the unwinding of the DNA helix in the direction 3' to 5'.
Identifier: GO:1990518
Parent terms: is a single-stranded DNA helicase activity; is a 3'-5' DNA helicase activity
